Organism: Saccharomyces cerevisiae S288C
Source: Saccharomyces Genome Database phenotype annotations

Genes whose perturbation gives this phenotype (1):
- ILV1 (threonine ammonia-lyase ILV1): reduction of function, classical genetics PMID:35020456

Phenotype: chemical compound excretion: decreased (isoamylol)
Parent terms: is a chemical compound excretion: decreased
